SHOX (SHOX homeobox)
Homo sapiens, ChEA3 tissue library, lymphatic

Content: genes co-expressed with the factor in samples of this tissue

Co-expressed genes (300):
RPS6KA6, SLC25A48, CACNA1A, GBP1P1, MIXL1, LIPH, GTF2H5, APOBEC3D, NEUROD2, RP11-154D6.2, NEK8, LCMT2, KCNJ15, TRIM13, AC006509.7, USP8, TNFSF13B, ZNF302, HMGN1P14, SLC60A2P1, ZNG1E, WIPF3, RP11-38O23.4, HS3ST1, RP11-24B13.2,
SENP5, KCNJ2, HIF3A, KLLN, SPATA4, SINHCAFP3, LYPD4, NCALD, PRRG3, MYADML, LIN52, RHOXF2B, RP11-694O4.1, MAST4, CCDC170, ZNF688, BTBD7P1, MARVELD2, MAFF, RP11-113I24.1, UBE2N, RGS16, GTF2IP13, NTNG1, BTBD9,
PLEKHA3, NOG, ST8SIA1, MYOG, MLLT3, KCNJ3, FGF23, YIPF4, FAM107A, LRTM1, CFAP251, AC000367.1, CD47, MARCHF6, VRK3, VLDLR, SENP7, GREM1, TTPAL, HSPA4, BROX, HNF4A, CSTF1, PAN3, NABP1,
PPM1N, HTATSF1P1, CRB1, BTN3A2, LRRC4C, HEPACAM, AMFR, SCIN, CTD-2290C23.1, RPL7AP60, SLITRK2, RPS3AP46, GMFB, CARMIL1, NR6A1, RPL23AP46, RPL17P49, ARIH1, RP3-499B10.3, ZNG1C, UBTFL11, PPIAP7, MTCYBP3, L34079.2, RP11-40H20.5,
LEKR1, AC104978.1, RP11-1109M24.13, RP3-522P13.1, RP1-309K20.6, RP11-232D9.1, ZBTB8OSP2, PIGY, RP1-209B5.2, B3GNT7, GALNTL5, RAB11FIP1, RPL37AP1, RP5-1163L11.2, RASGEF1B, TTLL10, RP11-209A2.1, ZNF725P, SNRPGP2, CEP43, AC010412.1, AC022405.1, TTC17, AC107982.4, MTMR8,
OR7M1P, RP5-988G15.1, TUBGCP4, RP11-556O9.4, GAPDHP28, CTC-273B12.7, RP11-640B6.1, PIGUP1, DLX6, BCDIN3D, NECAP1P2, AC005336.5, GNGT1, ZNF121, AC021016.7, RP11-396M11.1, AXL, RPS27P14, RAB12, LRRC69, RP11-624D20.1, RP3-497J21.1, SCYL3, RP11-538P18.1, RP11-262M14.2,
RP11-2H8.4, PLEKHN1, MTCO3P13, TRBVB, RP11-156F23.2, CTD-2275D10.2, RP11-271K11.5, RP11-333A23.2, AC073055.2, RP11-188I24.1, FNTAP2, GPM6A, RP11-330L19.1, RP11-627K11.1, MTND6P18, RP11-972K6.1, RPL15P3, HSP90AB4P, AL513412.1, CFL1P4, RP11-76H14.2, TIMM50, LMOD3, PPIAP13, OSTCP5,
RP5-1009N12.1, MTND2P8, USP41P, RNF168, MTHFD2P1, ENPP1, CTD-2576D5.3, RD3, RP11-90H3.1, HAUS6P1, B3GAT2, ECEL1P1, MTND5P13, SPINK2, RP11-217O12.1, NDUFAF4P4, NDUFAF4P1, SACK1C, SMPD4P1, RP11-266L9.4, RP13-228J13.5, ZC2HC1C, CTC-512J14.5, TAF13P2, RP11-569G9.7,
EEF1B2P5, EEF1DP3, KRT8P50, ACTG1P16, RP4-612C19.1, AC010677.5, ERHP1, RP11-336N8.3, ZNF209P, MED15P6, RP3-406A7.5, STAC, AC107983.4, ELAPOR1, AC073610.5, RP11-274J2.1, RP11-317B3.2, AC013262.1, TTC28, NCAPGP2, S100Z, LCE3D, AE000658.25, RPL34P33, NRBF2P1,
RPL18AP8, RPL3P8, RP11-165H4.2, DUXB, KRTAP4-8, RP1-228H13.1, RPL21P71, RPS15AP6, RPL5P14, RP11-277I20.2, RPS12P20, NRBF2P3, EXPH5, RP4-728D4.3, RP11-57C19.2, WBP1LP1, RP11-108O10.8, SLC3A1, H1-8, AL358852.1, RNF19BPX, RP11-813P10.2, MTND5P2, NF1P5, DDX6P2,
BIN2P1, OR8B7P, TMEM14DP, AC009945.4, RBFOX3, RPS26P28, HNRNPH3P1, TRAPPC2P5, MTCO2P31, FRG2GP, ZNF847P, AC006033.22, UBQLN4P2, RP11-204E4.4, RP3-522J7.5, ENSAP2, RPL15P1, XXYAC-YM21GA2.1, CSPG4P3Y, TRGV9, AC005758.1, CSPG4P4Y, BTF3L4P4, RP11-190C22.1, RP11-382A20.1,
TEX55, CTB-85P21.1, RP13-347D8.7, RPL36AP29, RP11-51L5.3, SRGAP3, TERF1P5, RP11-613C6.4, RTKN2, OR7E125P, RP11-290L7.5, OVOL3, LARP1BP2, TMOD4, RP11-547M24.1, CD200R1, TBR1, KRTAP21-4P, CSF2RBP1, RPS23P8, UNC93B4, RP11-195F19.29, AC055733.1, LRRFIP1, CTD-2528L19.3
